Organism: Nakaseomyces glabratus CBS 138
Source: Gene Ontology annotations
Aspect: molecular function
Evidence codes: IEA electronic annotation

Genes annotated directly (2):
- STE2: enables, IEA
- STE3 (Ste3p): enables, IEA

GO term: mating-type factor pheromone receptor activity
Combining with a mating-type factor pheromone to initiate a change in cell activity.
Identifier: GO:0004932
Parent terms: is a G protein-coupled peptide receptor activity; is a pheromone receptor activity
Child terms with annotated genes: mating-type P-factor pheromone receptor activity (1)
